Organism: Mus musculus
Source: miEAA, NPInter mature

microRNAs (22):
mmu-miR-140-5p, mmu-miR-181a-5p, mmu-miR-181b-5p, mmu-miR-181c-5p, mmu-miR-181d-5p, mmu-miR-193a-3p, mmu-miR-196a-5p, mmu-miR-196b-5p, mmu-miR-204-5p, mmu-miR-211-5p, mmu-miR-216a-5p, mmu-miR-216b-5p, mmu-miR-28a-5p, mmu-miR-29c-3p, mmu-miR-331-3p, mmu-miR-376b-3p, mmu-miR-450a-5p, mmu-miR-491-5p, mmu-miR-532-5p, mmu-miR-668-3p, mmu-miR-7670-3p, mmu-miR-876-5p

microRNA set: NONMMUG026007
